# Glut1 deficiency syndrome pathway

Organism: Rattus norvegicus
Source: Rat Genome Database Pathway Ontology annotations
Evidence codes: ISO sequence orthology

A hereditary, usually autosomal dominant condition, resulting from alterations in glucose transport, affecting the nervous system and exhibiting a wide phenotypic variability.

Genes annotated directly: ISO from SMPDB (9):
Cant1, G6pc1, Ugp2, B4galt1, Galt, Slc2a1, Lalba, Nme2, Cmpk1

Identifier: PW:0002467
Parent terms: is a inborn error of carbohydrate metabolism pathway
